Organism: Drosophila melanogaster
Source: Gene Ontology annotations
Aspect: cellular component
Evidence codes: IBA biological aspect of ancestor; IEA electronic annotation

Genes annotated directly: part of, IEA; IBA (5):
- CG15262 (uncharacterized protein)
- CG6576 (uncharacterized protein)
- Not1 (Not1)
- Not3
- Rga (Regena)

Genes annotated directly: part of, IBA (4):
Pos, Pop2, Rcd-1r, Rcd-1

GO term: CCR4-NOT core complex
The core of the CCR4-NOT complex. In Saccharomyces the CCR4-NOT core complex comprises Ccr4p, Caf1p, Caf40p, Caf130p, Not1p, Not2p, Not3p, Not4p, and Not5p.
Identifier: GO:0030015
Parent terms: is a intracellular protein-containing complex; part of CCR4-NOT complex
